Organism: Homo sapiens
Source: Harmonizome dataset ENCODE Transcription Factor Targets (part 2 of 3)
Set type: transcription factor
Association: target gene-transcription factor associations by binding of transcription factor near transcription start site of gene
Measurement: transcription factor DNA-binding by ChIP-seq

Genes, continued:
KRR1 ZXDA DHX29 MIR23A HPS1 DHRS11 CLVS1 ZNF280D OSTM1 LINC02902 ZBED1 HEXIM1 CRK MIR212 SNORD139 SUDS3 ERAP1 CYP20A1 CUL3 MOXD1 AAGAB MIR4453HG GCAT CRISP3 RELA
KRT33B TNKS SPIDR PNPLA3 FBXO34 HNRNPH2 UNC5CL CAV2 TPTE2P6 PPP1R13L TIMM8B XTBD1 B3GNT1 METAP1D COA1 NDUFB6 MOGS PTBP1 CLIC4 IPO13 RHBDD3 RING1 SLC39A4 PSG7 RMDN3
PHRF1 BICD2 ASF1A EHMT1 COA4 C18orf32 IL11RA EEF1AKMT1 LOC643770 TRADD LOC100505658 SART3 TMEM92 GGA1 CDC123 SMPD1 GTPBP8 RPS17 POLD3 ME1 ACOX1 RBL1 ZNF121 HEXB ARMCX3
ZNF394 MST1L BLOC1S2 DHRS13 FARP1 TIAL1 SIRT4 ASAP1 SLC66A1 FUS SEMA4C FAM86B2 MEIG1 SNORA60 RNF10 PRPF40B TIPRL ATP6V0C BET1L AXL SNX14 TIRAP ZNF605 POLR3E KHNYN
ABCB8 MDK FCF1 UXS1 JKAMP H2BC20P BTG3 ASF1B MCOLN1 CCDC74A RAB35 PIGF GNAI1 CCL2 CHRNB1 SIRT3 TBC1D4 RBX1 SLC22A7 ZNRF1 DDX51 KCTD7 EIF1B RNASEH1 DANCR
MTCH1 MIR1229 SASS6 MIR3615 RANGAP1 APRT SNORD60 WWTR1 MRPL2 CASP9 RPS12 CEBPE TOMM5 NFAT5 LOC100506746 TMPPE POP4 ZNF799 NDRG2 ARHGAP35 HNRNPF AHCYL2 RTL6 SPOCD1 THRAP3
ERP44 HNRNPUL2-BSCL2 PGAM1 PDF PER2 GIPC1 ARL4C ABHD12 TMEM68 MIR3148 NOL10 DNAJC2 HDGF PLSCR1 PI15 TARBP2 GAB2 NUP214 EED PLAG1 SUCO SIX5 MYH7B HS6ST2 DOLPP1
SOX12 RBM14 TMEM18 KIAA2013 PGBD4 LRR1 LOC286238 WDR12 NADK2 KLHL5 BDKRB2 PTS HNRNPUL2 MIR4510 HLTF MAGED4B SCARNA2 GRWD1 BAD MANBAL SRSF8 STYX POLR3A PCSK6 CYP4F11
TRIM34 SUPT3H TNS4 PAPPA TACC2 UGT2B7 PLXNB1 PHF1 NSMCE2 MIR941-4 RNF130 SNRNP70 RUNDC3A GATM HDAC5 STC2 STAB1 H2AC18 THAP2 LOC100507250 ANLN CERCAM ZNF710 CTSK TOR4A
TPD52L2 AP3M1 HNRNPR MZT2A TUBGCP5 GOSR2 FIS1 MSANTD3 AMH GZMM IST1 SNAR-A1 GGTLC2 TMEM185B LOC100130880 ZBED8L MMS19 SEC14L1 CASP6 ZNF443 BTAF1 STK11IP EP300 MARS2 NOB1
DUX4L6 PSTPIP1 CLP1 DEXI TEAD1 RNPEP GALE GNPDA1 MRNIP MIMS1 SNORD1C RNF38 EEF1E1 AHSG H2AB2 NRADDP TBC1D3 SNORD18A ATP2A2 PCID2 TMEM168 ZNF513 TMEM244 FRAT2 ANKRD53
GLDC EMP2 FAM13C R3HDM1 TCAF2 PRM1 HAUS5 MRI1 NDUFS3 GTF2IRD2 RC3H2 HSD17B2 LCMT2 HSPA2 MIR146B DNAJC7 CSNK1G3 ZNF622 TMEM256 POLG2 TWNK CPNE2 CDC50A TSPAN8 LOC100130987
ALG2 MLEC LOC100630918 RABGAP1 RAB6A SLC26A1 PPIAL4C ZNF701 PPP2R5E KAT8 AP2A2 NDUFB11 ZNF331 HACD3 CRABP2 ATF4 HBA2 SNORD111B RPS6KB2 ZNF148 MIR647 ANKRD18B IMPDH2 MIR3689C FBLN7
POTEG CSTF1 TRMT6 BCO1 SPDYE2B SNRNP35 RHEBL1 MBD6 POLR1A LSM5 MUC2 SYNJ2 KRTAP5-10 STEAP1 RBM39 BST2 HOXB13 TBCA TMEM130 MAK16 LINC00304 RPSAP52 MIR320A ZNF830 STAT5B
DDX60L C2orf68 SNHG12 EIF1AX MIR365A LOC90784 EIF3CL TMEM9B SNORD25 MIR3613 LOC100132352 CTNS PRPH2 DOHH DUSP16 FGF7P3 TBC1D3F PRMT2IP MLST8 PTPN11 UBC SLC6A17 SRRM3 ZNF500 LRIG2
WDR87 SUCLA2 EIF2A INTS1 PTCD2 SOS2 ECM1 GJA1 ATN1 MID1IP1 ROMO1 NAPB PNMT ASXL1 FAM25A ORC5 NAGLU AMZ2P1 SYTL2 TTC4 TYSND1 NSMF LRP8 RACK1 IGFBP2
WASH2P GOLGA8EP NUP42 TMEM255A METTL1 FKBP7 SNAR-C5 ALDH1L1 MIR125B2 RUMY2 SNX21 TOMM6 SETDB1 ADAT1 USP42 DNM1P35 NUDT17 LOC81691 FOSB IMMT MFAP3 THAP4 LIME1 SPDYE3 ZFAT
PITPNM3 ZNF813 RCC1 ASXL2 RARA ZNF461 CYP1B1 RAB10 RBM14-RBM4 GDPGP1 CARF CALCOCO2 PTGES2 H2AC7 DUSP8 ZBED11 APLF LMBRD1 CENPS SLC25A1 ADK CGB1 MPHOSPH10 CYP2R1 SNORD42B
SMG5 RPIA DEAF1 KDM5A RARG WDR11 CCDC144CP MAST2 C2orf15 MRGBP TMEM97 HSD11B1L COX7A2L DDX12P NOC3L PIR-FIGF YIF1B GPRC5A IFT56 SNAR-A10 YWHAE PLK1 SLC71A2 KIAA1143 CCZ1
PLEKHB2 GSTCD KIF24 WASL PLAA HPR SPOUT1 NHLRC2 DHCR7 H3C4 PDXDC1 ZNF546 BMPR2 MMP20 LAMTOR2 CECR7 NUDCD2 LOC100133091 EFCAB11 EGLN1 METTL8 TTPAL ACY1 SNHG29 MIR3913-1
GOLGA5 NOP9 PLA2G2E AKT1S1 MRPL12 ZBTB41 CENPK BUD31 STAG3L1 SNORD37 OSCP1 SLC7A5P2 CIMAP2 ATXN3 SALL4 LETMD1 ENTPD5 JMJD4 SFN TTYH2 COPB1 HSP90B1 HELZ PLPP3 NXT1
SPRY4 THAP10 USP6 ODAPH VPS37B DNM1P41 TRMO NUDT18 JAK2 HHIPL2 TMPO AGR2 CIMAP1A MRPL53 PPP1R8 BANF1 LOC606724 RBM17 MCCD1 LOC100506123 SERPINA10 ITPA CCDC148 EEF2 DEPP1
S1PR4 DAW1 NSUN2 LOC648691 B4GALT3 NME1-NME2 BCAP29 SFXN3 DCAF10 LOC220729 ERCC6L2-AS1 BCL6 PHTF2 RNF167 RNF103 FOS CLUH H2AJ SBSN RPL13 BBC3 DLEU1 ENDOV TLNRD1 MIEF1
DPEP2 CSKMT WDR53 MIR499B CPSF6 MRTFA LIG1 H2AB3 RAET1L PYY SCN1B NCF1 PITRM1 GATC INPP5K CHMP1A MIR4523 UBE2D2 SNAR-G1 PGAP3 DHRS3 MIR769 UAP1 IFRD1 PDE8A
MRPL51 LOC100287792 S100A3 PRDM10-DT COP1 DPH1 NEMF BDKRB1 MIR3649 PPME1 TMEM41B ITGB1 GOLGA8F DIXDC1 WDR24 MYH10 HMGN1 HERC2P3 CYB5B SLIRP-OT1 ATIC UVSSA MIR3179-3 SNX24 PRKAG1
AJM1 RPS27A MAGEB2 ZNF367 RNF112 LOC643339 ATP6V0A1 LRRC15 SLC30A5 SPAG9 NBR1 INTS2 BLOC1S1-RDH5 XRRA1 ZNF839 ARF3 SSBP2 EEA1 ECSCR ZNG1A LGALS8-AS1 USP21 BNIP3L SIRT5 TSR1
GALNT13 NUP133 DNASE1L2 LOC440434 RNF126 TBX3 ATP6V0B NFATC3 ZNF444 RRP12 UBE2S AASDH NUP188 CTTNBP2NL MRGPRG TSG101 PHTF1 POLR2L SYNC TCEANC ARL2-SNX15 SMARCC2 AKR7A2 GMFB POPDC3
TIGAR THBS3 LYNX1 ZNF766 TTC19 SAR1A RIMBP3 WDR82 XPC TMEM91 NKAPP1 TPK1 NTN4 LINC00482 PBDC1 PEG3-AS1 PXN YBEY ABCA11P CES1 ANAPC10 CHST11 MRPS23 ZNF384 CCT4
NID1 RAF1 POC5 SNORD4B TFPI EPC1 SLC49A4 CATIP MEGF9 NLRP1 EIF4A1 ANKHD1-EIF4EBP3 C1orf35 TTLL11 AP2B1 CNTN1 NPC1L1 LIPA CTSS FEM1B GEMIN7 EIF3M CTDNEP1 MIR661 SLC25A44
CPSF4 SLC66A3 SPAG16 PPIL2 PSAP TMED4 GDI2 CYFIP1 MAB21L4 CACNB3 LOC115110 B3GALNT2 FUCA2 DET1 RBMS2 ABCB6 OXSR1 RAP2B NCAPD2 ZNF260 MISP SBF2 BLOC1S1 LDHAL6A TGS1
QTRT1 ENTPD8 FYB2 GXYLT1 TBL3 RNF123 TFB1M KBTBD6 APOLD1 HDAC8 RPL22L1 VPS37C CDC16 ZNF107 RTN4 MKLN1 CSGALNACT2 AGT LOC285626 OSBPL7 TOMM34 MIR4749 NEDD1 MIR27A GPR137
LOC100507373 PPP1R3D ZNF292 ADCK5 B9D1 MRPL15 METTL21A PHF11 TUBD1 TMEM183A SMPD2 ST3GAL4 UBAP2 CNST MTARC2 CEP63 KANK2 BIRC5 SPINK13 BCL2L1 IL6R NSD2 SCYL3 MYRF-AS1 SNX11
SEPTIN10 BRI3BP MMADHC SLC27A5 MYG1 CDK20 MIR3655 MRPL3 RRN3P1 UPK3B TM4SF18 DHFR2 NDUFA5 ZFP30 SCAF4 APOA5 HCG25 SNORD26 ZNF778 ENPP7 ST7-AS2 EIF5A NME7 MARCHF7 RPL28
SNORD114-31 VPS13B PIAS3 SLC20A1 NSUN5 LUC7L2 LOC728084 DDX23 SNORD61 KICS2 PHC3 THNSL1 FBXO25 LINC00324 PCF11 SULT1A2 RRN3P2 SF3B1 PEAK1 MAD2L2 ZNF626 SYVN1 LMBR1 NMD3 SRP68
CAAP1 ASB9P1 TMEM237 CAPRIN2 LRRC2 EIF3B SNAR-A2 LOC283922 SMC6 PAFAH1B2 H3C13 GGPS1 ANAPC13 C1QTNF6 SLC6A8 ZNF34 C1orf56 CARD8-AS1 CNNM2 ATP5MK IL32 BDH1 PLEKHM3 KCTD20 KIF22
RASA4CP RELT TMEM214 PRPF38A DEGS1 SNORD35B REXO4 ITGA3 HBQ1 MIR24-2 RBM7 KLHDC9 GSK3A KIAA0232 OR1D4 MIR549A ZCCHC14 SMAGP CFAP418 SUGT1 RPF2 H4C4 NUDT4 GPATCH8 ABCA15P
SNORD48 SLC17A5 DCLRE1A VOPP1 MYOF RAB11A CXorf65 H3C3 LOC729970 H4C11 TOR3A CDR2L NRBP1 CFDP1 RPS29 SNRNP48 SNORA13 B3GNT9 KRTAP3-1 CNOT12 MIR128-1 AGAP1 ITGB1BP1 FLJ42393 HTR5A
RGPD1 WWP1 OR4F6 SPRYD4 MIR7-3HG PTPRK ARNT KRTAP2-4 RBPMS CLIP4 CDC50CP ANAPC7 SRP54 MAPDA TJP1 PLA2G4C RAD9A COX10 MTHFR RPL34 ZNF446 SNX30 ABCC6 DDX11L10 MAPK12
APLP2 JCAD ERG28 HOXB5 DYRK3 CRYZL1 SYP CWC27 PAK2 CACYBP LOC644172 RBBP4 IRF9 UBE2G1 TRMT112 MIR658 C10orf90 TMUB2 DHRS1 MLLT11 CARMIL1 MEIS1 SRP72 SERF2-C15ORF63 IDI2-AS1
C8orf33 MRPL24 CEP162 H2AC20 SGK2 NDUFA12 ODR4 ERI2 ANKRD18A ODAD1 RIC8A SUPT20HL2 ZNHIT6 ODF2 BRIP1 PPP1R27 HSPB9 CNIH4 EDEM1 MIR3190 HAUS2 ZNF705D SLX1A SNORD27 REXO2
SNX22 ZNF114 RPP14 CLRN1-AS1 MIR641 MIR3179-1 VDAC3 ERCC3 SLC25A19 MTRR ABCD4 FOXJ3 DERL2 IL17RC ORM2 COL12A1 STAG2 PHYH PRAP1 TFCP2 UIMC1 IDH1 LINC00426 CDC20B BUD23
AAK1 SKA3 GAL3ST1 USPL1 F11R SPATA4 BTF3L4 CBLB USP35 TSPAN5 RND1 CCDC74B CALM1 HEBP2 ALDH16A1 ADIG DLEU2 RUNX2 MICOS13 BLZF1 COMMD2 CLCN3 PRKAR1A TARS2 BATF
GABRA5 CAPZA1 ATP1A1 WNK4 EVI2A ASB3 POLR1D HOXB8 ERMARD NECAB3 TMEM127 SHC3 FDX2 DHX34 KSR1 NDUFAF8 C5 NOTCH2 NDUFS1 CLEC18A TSEN54 ERCC4 ETV6 RPL4 VPS72
SLC25A26 NF1 SPAG5-AS1 H3C15 ZNF284 ARID4A TUBA4A CDKL3 LINC00339 AHNAK UBASH3B TNPO3 PADI3 POLR3D DEF6 BBOF1 UBE2I APBA3 SERINC4 SMG9 NUFIP2 CLK1 CCL20 ALKBH6 SULT2B1
FCRLA LOC100133920 APCDD1L CMSS1 LOC399715 H4C5 CAMTA1 CCDC124 SLC16A4 RBP5 ARHGEF6 PPCDC TIMCC IFT38 LRRC45 ACBD5 SLC38A12 FLNC RPS5 ZFP36L2 RAB4B-EGLN2 TBX18 CHI3L2 ID1 CARD19
PDLIM7 RNF187 MIR561 GUSBP2 DHRS2 ZMYND8 CCDC25 DRC10 RHNO1 LOC339807 ELAVL3 GLRX5 ZNF696 UNC50 FBXO27 FAM138B GFAP BAIAP2 RBAK KYAT3 CT45A6 U2AF2 KLHL41 ZNF708 ZNF827
PGAP2 GADD45A MOB1A CPSF2 CCDC159 SND1 SP140L CBFB FAM90A1 PKD1P1 PDPR NEK4 LOC644189 E2F6 LOC100286922 TMTC3 NLRP12 C1orf174 BORCS5 NEU3 TNC FOXD4 NAA80 SULT1A4 RHPN1-AS1
UBE2F NSFL1C CYREN MRM1 POLR2B PKD1L1-AS1 ATF6B CIP2A LOC389765 RBM8A SNORD50B RPS6KA4 POLR2M LOC100130093 SYT6 BIRC2 FZD5 UNK STAM2 NR1H3 ZNF227 PEX5 MGST2 CARNMT1 TTC17
ZC3H10 MIR1253 PHKG2 NUSAP1 DDAH2 SNORD110 RNF24 LMAN2 VSIG10 PAK4 CCDC88A TSFM HEG1 LOC284080 TRAM2 ATAD3A GPT2 GHRLOS TNFAIP1 NAB2 TESK1 HJV KIAA0753 LIMS3-LOC440895 DNAJA2
HKDC1 C22orf39 ZNF280A CT45A3 DAB2 CCDC87 SDR39U1 ANKRD26 ACE TOM1L2 PRKDC C15orf40 LOC100506085 SFT2D3 PTEN LOC100289473 SOS1 APOBEC3B SNRPF VPS50 EZH1 CCN5 GMEB1 HNMT TRNAU1AP
SNORA65 EPN3 MIR563 NOTUM TMBIM6 STT3A ANO8 STX16 G3BP1 WDR31 QTRT2 GTF2E1 CRY2 C6orf62 PFKM AGFG1 DNAAF2 GFOD2 UBE2K EZR NIPAL2 TMTC2 MGAT1 PNMA1 TMEM42
CPNE8 FAM91A1 FAF2 SMAP1 LINC00473 ACIN1 CCDC50 ZCCHC4 DDAH1 KYAT1 C1orf226 FBXO44 GOLM1 STX16-NPEPL1 C11orf58 C17orf100 PRDX5 PDS5A ZNF775 RB1CC1 CHST15 ULK4 ZNF714 SNAR-A13 TMEM50A
EPHX2 RCL1 FADS3 ANKRD24 CEP126 AP4M1 SPDL1 FAM162A MIR4727 GPR39 MIR4764 CUTC LNX1 MIR1208 XYLT2 ERBB3 TSNAXIP1 ADIPOR1 SNHG32 CLCN7 RIOK1 TMEM191A ANKRD1 SPRTN NKAPD1
UGDH CCND1 NUP35 NFIL3 AMN1 SNRPD3 XYLB MIR1908 SYNGAP1 EAF1 NDUFAF7 MIR150 FBXL6 ZNF837 SAMD4A TECR SLX9 MIR2392 TINAG BLOC1S6 PSMC1 FIBP EPS8 CLEC2D THAP8
USP8 ROBO4 NUFIP1 PRTG STX8 MIR33A AATF KRT8 NCOR1 ZNF223 HSP90AB1 LOC143666 TEX22 ZER1 PPFIBP2 GASK1A RND3 CNOT11 HGS CNDP2 CDK5RAP3 PLCD1 ANKHD1 KDM5C TMPRSS11F
CCDC80 UPP1 ATF7 KLC2 SHLD2 TMEM203 SPATA12 SLC26A2 SGK3 ELMOD3 PHYHIPL FAM216A CANX GCN1 MIR3913-2 FBXW10B MIR4470 TDRD9 POTEH NOL6 SLC2A2 ZNF77 ATPSCKMT RSRP1 PYROXD2
INTS13 SHCBP1 SPTLC3 NIM1K DUS2 PYGB SCARNA27 RPL23 USP48 HYCC2 NFATC2 LETM2 GLIS3 ASPM SCFD1 DTNA DNAJC24 SUPT6H SETD1A HCFC1 EEPD1 TMEM60 HSD17B11 ELK4 CLRN1
ZNF846 LIN9 WDFY2 ORC2 TRMT5 S100A4 TAOK2 PPP3CA FAM201A VWA5A EFL1 H4C15 BLCAP SIT1 TRMT13 ETFA SARNP PTPN4 MTMR14 HMGB2 IQCF1 HSPBAP1 FER CST4 SARS2
MAN1B1 GNG12 MIR22HG NDUFAF1 MIR100HG BRIX1 CLPTM1 DCAF7 NASP RFFL PPP1R3E EEF1B2 CENPL FAF1 RGS9 TRIM15 TERF2 MAN2A2 NEK10 ATG7 ZNF133 GMPPB MCRIP2 ESRP2 SNORD49A
GSTO1 LSMEM1 SAT2 NPM3 SNORD114-23 ATP1A1-AS1 RIT1 CFAP52 ARB2BP NEK7 SEC22C TSLIG3B YIF1A LOXL3 MIEF2 GREB1 SEZ6L2 PFKFB2 MIR4664 GCHFR CLCNKA HINT1 NNMT HMOX1 SHB
WBP11 MIR943 KRTAP10-12 ZC3H3 TMEM87B NUAK2 LOC344967 DKKL1 SRGAP2B SMAD3 ZNF230 KCTD2 TSSC4 SETDB2 MANSC4 OXLD1 SLC1A4 NEK6 HCFC2 TRAPPC3 ZBTB1 SLC2A12 PLAT KCTD21 RETREG3
RPLP2 CREB3 DICER1 GPHN POC1B EXT1 TBCCD1 METTL2B ZNF747 SNORD103B CGB8 LOC645513 ZSCAN12 PRKAB1 SNAPC2 GLRX UFD1 DACT3 OC90 EBAG9 FBXW7 JAG1 TPI1P2 SLC7A5 CD3G
CLTC MIR4645 NPAS4 RUNX3 MSTO1 SYAP1 COG2 HNRNPA1P10 NHLRC1 PET100 NECTIN4 SSC5D LINC00239 BANP CETN2 COQ10B IFRD2 MIR3660 RAB4B GPS2 AVPI1 RXRA PKN2 DISC1 QRICH1
ATP6V0D1 SPG7 FAM225A IPO11 RPS15 CRBN TTC9B ZNF254 GNRH2 SLC23A1 NR2C1 TNFRSF18 AAR2 GSTK1 ATP5MC1 SERPINF2 CBX5 PRCD MIR4289 SEC23B KCNK7 YEATS4 CLHC1 TCP1 SACM1L
SPAST LOC641367 BMP8A NCOA7 PIF1 MBTPS2 DDX59 ESCO1 MTAP YME1L1 LOC284837 SRSF3 TADA3 RAPGEF1 MELTF SLC6A6 CRLF2 SIAH2 KLF10 CCNP MIR564 TRIM64C MRGPRF HNRNPM GALK2
PRDX6 FAM161A HNRNPDL RECQL5 CEP250 KDM3A TCF7 CIAO3 LAP3 AHSA1 SDSL HAUS6 LOC728323 PLA2G6 MAP3K8 LONP1 AKT3 FSD1L BCL7C KIF18B GPCPD1 SNAR-A8 CEP97 PJA2 PLEKHA7
PAFAH1B1 C19orf33 ADAM19 LOC644656 MAGOH HBP1 ENO1 CAVIN2 AMTN PPM1G DZANK1 ITGAX SLC17A3 TRA2B ISL2 GSTA4 FAM27B PCGF2 ACCS GRAMD2A ANGPTL4 KIAA1958 SMARCE1 ZNF33B TEDC1
CFAP20 GAS5 METTL17 ADORA3 SPACDR PDCD6 DYNLT4 IGFBP6 PRAF2 HERC2P7 TIMM21 ZNF362 CD2BP2 NPM1 MIR583 TREX1 TXNRD1 MATR3 ZNF250 METTL2A UTP25 CIAO2A DXO SLC17A7 CHRFAM7A
MSL2 ABCG2 CCDC198 SNORD43 CEP170 TXN2 NDUFV3 C16orf46 SECISBP2 NIPAL3 NELFA CPEB4 PIH1D2 MIR1281 ZRANB2 LOC100507053 BHLHA9 LOC100506713 RGS9BP ADAM1A POLR2K BEND7 PELO GPR108 EIF3I
PIP5KL1 EIF1AY NUP160 FBXW2 IPMK ZNF143 ANKRD30BL HECTD3 SRPRB CFL1 HSD17B7 MRPL44 ZNF593 VPS28 ZNF417 NABP1 COMMD1 EMG1 PTPN23 IRS1 HERC1 BHLHA15 LAT2 SNAR-B1 TMEM65
RPL7L1 LGALS1 MICALL2 DTX2 TIPARP PTBP3 CCS ESYT2 SHF TUBA1A FAM182B NLRC4 OSBPL10 ZCWPW1 SHPK BUD13 UBL7 BNIP2 TLE3 FUNDC2 TK2 ARHGEF16 RPL17-C18orf32 EPM2A GADD45G
CDHR4 PDPK1 LOC284009 EXD1 MIR4471 LOC100131691 SSX2IP INTS4P2 VIPR1 RPS6KC1 HNRNPA1 JRKL ARL17A DNAJC25 PREPL ORC1 RRP7BP PCM1 HGD CS TRPV3 TMPRSS11E EIF2B3 TMEM17 BLVRB
SBK3 FARSB OSBP SRP19 GPR107 H2AC17 STEEP1 NDUFAB1 ARL6IP6 UBE2Z HMMR SNORA7A EMSY IARS1 PUF60 ST6GALNAC3 NR6A1 ZNF627 TATDN2 TCERG1 MIER1 FKBPL GATAD1 LACTB CDK11B
SPDYE2 ESAM CSAD TBC1D3B DAGLB PCSK9 OR4N2 CDR2 KRT5 EPS8L2 SPECC1 SPRYD3 RPS3 H2BC11 TMEM80 KRTAP10-6 USF1 DAB2IP SNORD1A SEC61A1 GLIS1 CCL24 INHA PRADC1 SEC31A
MIR2861 PPP5C COPS6 GID8 NBPF9 ZNG1B LCA5 SELENOW NOXA1 ICAM4 DTWD1 MCC MXD1 PRMT3 SNORA21 ANXA2R VPS33A CLASP2 FARS2 MIR1539 DRD5 SKA2 LINC01465 MED13L WBP4
LSMEM2 MIR499A BRCA2 SLC11A1 ADCY3 VIM NDUFB2 ARFRP1 PLIN3 PPP2R3B SUN2 SLC30A9 RTL3 UBE2Q1 RBBP7 SNORD89 SYCP3 CSF1R EBI3 CEP192 TYW1B SPX LRRC4 SLC52A2 NOL4L
NSF IGFBP4 CCDC142 RNU11 PSMB5 MATCAP1 MMAB SIRT2 TSC22D1 CAST KCNJ18 KCTD6 ADM NCOA3 ZNF79 GOLT1A LRRC8B MROH6 C1orf52 RPL21 TSTD2 NEK9 RBM23 ERICH5 TEX264
GNB2 RNF181 EWSR1 TPTE2P1 BAGE TYK2 TOMM20 OR7G3 CAPN15 SNORD46 RAB8A RBM10 DNAJC30 FIGN TAOK3 CCDC190 TBC1D16 FBXO4 ZNF30 INTS5 MIR141 HERC5 EYA3 MIR219B TMEM230
SUV39H1 SYN1 GNS TAF9B ESRRA DNM3OS LOC728613 ITPRIPL2 GCNT1 NRP1 SYNRG FGA CHCHD5 SDC1 CSPP1 C11orf68 TOP3A C4orf46 TMBIM1 PSAPL1 GCC2 ZNF860 SH3RF2 CEP135 CCDC138
IL6ST SNORA48 ABCC2 CKAP2L BAZ2B PLGLB1 POM121L9P GPBP1L1 CLDN16 SLC25A17 ZNF221 EML3 LINC00159 PDZD7 CTDSPL2 TGFBI PSG9 ASAH2B KCNJ6 HERC4 SCAND2P GYG1 MEGF8 MIR4453 PTOV1
LOC100288181 PPP1R9B PCYT1A SLC25A42 MRPS7 PLPBP CHPF LOC554223 CCDC7 PRDM4 MIR3158-2 MXD3 BBS4 SLC35F5 CD46 PSD PABIR1 PHF14 ZNF675 IGLL3P METTL25B HHAT MTFR2 MIR3146 MYO6
VPS4A NPIPB3 LOC100131496 NAT9 H3C2 SGSM3 PPIB RPL35A ZNF596 SERPIND1 IFT70A MIR3179-2 MIR4505 AP3S2 SLC25A22 TAS1R1 COA8 CCDC83 TLCD3B CAV1 BMS1P1 NPAT SNORA64 TOR1AIP1 OR4F29
FBXO22 H4C2 RNMT PAFAH2 TNFSF15 CEACAM5 DCAF6 CLCF1 PPARGC1B DNAJB11 PLEKHA8P1 PLCXD2 GTF2I FASN KRTAP4-9 DNLZ FKTN PRMT7 BCL11B THAP9 ZNF786 PART1 LOC439994 ANKS1A JRK
SCAF11 NACA4P ANAPC5 THG1L KIAA1217 ABCA12 CORIN MED14 NIPAL1 THAP1 CCDC18 CBX1 XYLT1 USP32 LSM14B ZSWIM6 SFTPC TCEAL8 DPP9 EEF1G MCTS2 RAET1E SYT7 ZNF268 PFAS
DPY19L2P1 GTSE1 RAB5B ZC3HC1 ABAT VTRNA1-3 OLMALINC SLFN12 C6orf52 RLIG1 ABCB10 C1D SVIL MTMR9 SNAR-C4 HEMK1 GSTP1 TNP2 UBXN4 HEXIM2 PPP1R35 GALT MAPK14 LOC93622 SLC5A2
GLUL CTSB VRK3 ADAM9 PNPO LARP7 TP53INP1 CRYM TMEM98 POTEF RAB3GAP2 SASH1 MIR181A2HG ING2 S100P CNOT3 MIR1915 ZFAND5 MED7 TMED10 CLNS1A MARCHF3 SMIM14 CA9 NXPE3
ILRUN PRELID2 TPRKB MAMDC2 MIR1914 ENY2 GNPTG VPS45 MNAT1 UTP18 RPP38 GET4 ATXN1L LINC02875 APOC2 BNC2 PSMA6 PCNP ACOT11 RAB29 LOC642846 AQP3 PAK1 TGOLN2 VIPAS39
ACAA2 SNORD68 NEDD8-MDP1 CLMB FAM86FP NDC1 YIPF6 CRELD1 CDCA7 HSPE1-MOB4 MIR1252 TMEM245 SPRY2 SMIM5 DENND4B USP12 SLC2A1 LTAP1 CHD2 QRICH2 TOMM40 CLCN6 AVL9 CDK2AP1 SLC12A7
ATG14 CDC40 RBM19 HAS3 MIR3177 ZNF646 NDUFV2 NAP1L1 KHDC4 RRN3P3 RHBDF1 PLEKHG4 KLHL20 SDHAP2 SMIM19 BPIFB2 STARD3 FUBP1 SOCS7 CREG2 MMRN2 UPF2 GPD1L ATP9B NFKBIB
ATXN7L3 ZFP69B CENPO DPY30 SCN9A UBFD1 NDUFV1 GRHPR HERC2P9 CARD6 TM4SF4 MIR4479 HDAC10 ZNF526 ATP7B LSM3 GLRX2 ODC1 FJX1 FAM138C ZBED3 PSMC6 SEC23IP GHITM JMJD7-PLA2G4B
PARP3 CSNK2A1 SEZ6 PC ADSS2 TSPY2 BYSL OPA1 LGR5 LINC03042 KLF4 MED28 INO80B PPP1R14B NUMA1 QPRT SCRIB TNFRSF1A H4C1 KCTD13 HM13 ZNF511 CNPPD1 PSME3 SAT1
RBM42 B4GALT4 ACSM5 PROSER3 FLNB NBL1 OGT PROSER1 DPM3 PDIA3 POLD1 UGT1A3 MSH2 PURA SS18L2 ZNF575 H2AC14 PHF7 KAT6B DGKI SPATS2L SMG1 MMP13 DGAT1 SNORD38B
NCEH1 DNAH12 ERV3-1 C8G TTC32 KRIT1 ZNF562 CFAP36 SMAD7 RUFY1 CIPC MTF1 KDM6B CALHM3 ACSL3 SGCE KAAG1 PAN2 ANP32B FAM66E ANKLE2 MIR301A BACH2 CDC26 TRIM52
SLC33A1 BOLA2 PRICKLE2 RPL30 FBXO36 ZDHHC24 LRRIQ3 WDR36 MTRNR2L4 LOC100506469 CENPU MIR569 ADGRG3 MIR4449 PHF23 DNM1P46 GLTPD2 MTR CCDC197 UQCC1 SH2D7 LOH12CR2 CAND1 REEP4 HUS1
ZNF570 SPSB3 THAP7 PPP4R1L MAP1S CCDC38 FOXN2 RNF138P1 NHSL3 UBA2 TSPY4 CPT1C NBPF10 HNRNPLL IBA57 MYL10 GPBAR1 LOC100129046 MIR3651 CDK2AP2 ELF1 PAF1 DYNLRB1 RPGR SNAP29
KLHL18 WDR6 ANAPC15 PLPP5 MARCHF6 EFCAB14 C10orf67 EDA GOLGA4 AIFM2 GART TMEM106A TRIM64B PSMD8 GUSBP3 CCZ1B USP19 GPALPP1 TDP2 PI4KAP1 LOC728175 CEBPD MMP23A KLC1 ZNF567
RABL2A LZTS2 ZFP14 ZNF623 CDK4 MIR3678 MIR4638 TRIP11 ARMH3 SUPT7L ALOXE3 ADCY10 FAM66D ARHGAP19 REPIN1 CA5A SMA4 FAM138D MIR3973 SLC25A11 MIR1204 KLLN MED15 C2orf76 LINC01630
ATP1B1 RPL21P28 SSNA1 ABLIM1 CEP120 RPL12 PSG6 ENDOG MIR219A2 MRPL48 H2AX PITPNA PARPBP ALG13 MIR1225 KCNH4 EIF2B1 MIR375 ETNK2 LAMB1 ZFYVE27 CCDC9 CARD8 MSMO1 NGRN
ZFAND2A ZGRF1 GLIPR1L2 CA12 NHP2 AZIN1 NPRL2 CLU MRC2 TNFRSF10A FAM149B1 LINC00852 METTL9 MBD3 FBXO28 EID2B HYAL3 RBSN C4orf33 COL8A2 NR2F2 INTS7 HSBP1L1 LINC00273 SLC22A3
OIP5 RRP36 TMEM41A NRG2 IWS1 PHAF1 FGB GPN3 RPL6 ALDH3A1 TSPEAR-AS2 PPWD1 PRR12 TLN1 MAP2K7 MIR3689A HNRNPA1L2 AMPD2 ZNF37A MOGAT3 GRSF1 CLDN22 MGST1 CES1P1 NUP205
AUP1 USP34 AARS2 TSN SERBP1 ADGRA3 PRAME CCDC183 RBM12 FER1L4 TVP23B MIR449C HERC2P2 ZACN WNT2B NUP62 NUDT8 TAF1A FBXL12 RNASEK-C17orf49 SPDYA MKRN2 ZBTB43 DYNC1H1 ADD1
HIRIP3 GORAB MIR3960 MAP3K6 LONP2 TXNDC15 NBAS NFE2L2 PSMD4 PDE7B FAM53A WFIKKN1 UBE2D1 RTTN TMEM135 MIR600 C17orf58 ELP5 OSBPL6 DOCK5 FADS1 MTRNR2L6 MLLT10 GPC6 MORC3
CHMP2A NXN SYT15 SPG21 BRCA1 FBXL20 PRX SEPTIN14P20 NEDD8 FBXW8 MPRIP FZD4 ITPRID2 RBM4 TMEM221 MIDEAS TRIM41 RAB13 ZNF219 USP22 SOWAHC LOC100630923 EGR1 RIGI PIWIL2
CAPNS1 STARD4 CTNNA1 SLC9B1 SERTAD4-AS1 VKORC1L1 AP2A1 RAB33B ALG3 ZNRD2 PEAR1 P4HB MAGED4 CDC42EP4 SYT8 RABIF HINT2 LOC100129518 GUSBP4 SAPCD2 TBC1D2 DHX57 PIGY DHX32 DHX40
PSMB3 LOC150776 ZNF579 SLC25A5-AS1 DDRGK1 CNNM3 PLEKHJ1 H2AC19 IFT122 WDR19 FBF1 NVL NRAP LFNG TBC1D15 FASTKD3 NOL8 DRAM1 CIDEC INSIG2 CCT6A KLHL27 MTCH2 NUTF2 MED29
POGLUT3 LOC400620 NUP210L VEGFA TP53I3 UBE2Q2P1 GPD2 DAPP1 EHD2 AP3M2 THSD1 IL1R1 RPL22 IKBKE GTF2A1 KRTAP5-2 GGA2 FRAT1 DHX58 BNC1 RIC8B STK35 NUP98 ARHGEF1 SNORD74
COL1A1 AMZ2 ZBTB45 PPAN-P2RY11 ATP6V1A LOC100507194 MIR4774 MIR1538 SKA1 FXYD5 SYTL1 SNORD114-3 ZNF576 ABCA7 CHST14 H2AC11 GTPBP10 COMMD9 NES HOXB7 ATPAF2 ZNF624 TNFRSF9 RPP30 FBXO8
VASN ERCC1 SNX25 RAPGEF6 SNAR-C3 MST1P2 SPDYE8 CHCHD4 NKD1 APPBP2 LOC100272216 TRMT61A MMP1 PSG10P LYRM4 TRDMT1 GSR FBXL18 FLCN ACOT1 POLK DNAJC9 OR4F3 TSPYL3 NGF
DYNLL1 AGTRAP BLOC1S5 MEMO1 SEMA3A PIGT GPN1 PKD1 SETX BCL2L11 MIR3978 COMMD7 LOC100128288 CPNE1 TRAF3IP2 TMPRSS4 JPT2 NR1H2 PSME4 KIF9 YIPF3 AGBL2 S100A13 PKM SF3B3
PRR20A TXNL1 TSPAN4 KLHDC7A ITIH3 TUBGCP3 RINT1 FCRLB NDUFB1 AJUBA VMO1 COPS2 APBB2 RARB COBL OSMR ASAH1 PPP1R3C ACSM2B UBALD2 ETNK1 LOC100506804 KLF5 SHTN1 SMAD6
DLX4 SH2B3 ZNF225 SLC17A9 ISCU BORCS8-MEF2B ZWINT MIR199A1 CDK1 MIR1244-1 POLR2H ANO6 HES7 SESN2 VDR MAN2C1 CERK CRIM1 MARK3 NCAPG2 CELSR3 IFT46 ADGRF4 POLR1B DIPK2A
U2SURP MTMR9LP MCM3AP RAMAC BRAF INSM2 OTUD7B TBL2 ASGR1 AHCTF1 ABCE1 MAF1 MDP1 MIR3661 PPP1CC DNAJB3P ST7L UGT2A3 DLX3 DND1 LATS2 LOC283335 SPEN-AS1 CHMP4B TGFBR2
PTPN6 TSC1 PIGW UGT1A6 NOTCH1 EFHD1 KIFC2 DGKD DUSP5P1 CACNA1G TUBB3 BPTF RPS14 DYNLT2 STRN3 CCL26 ING1 MIR4321 TNS2 PRSS23 MEX3B GANAB BORA ZNF438 MIEN1
KRTAP2-2 MAPK1IP1L PAM APOO SLC25A45 ATG2A ADAR APOBEC3D MIRLET7E MRPL33 PIAS4 WDR4 AKR1B15 ARL6IP1 CCPG1 USP37 GLA GGT8P MIR4649 SEMA3B EXOSC6 FMC1 LINC00115 PERP MFNG
TEX19 SNAR-B2 SGF29 CEP95 PSMG3 SLC35A4 RHEX TPSG1 UBXN1 XRCC2 COLGALT1 TET2 SMIM24 TTLL13 RNF217 BMP2K MEIOB HSPE1 CCDC86 HSPBP1 MRPL58 KIF1B SLC67A1-AS TP53BP2 G2E3
DPP7 MRPS31 RELB METTL25 CNBP CHMP2B SNORD57 H2BC13 PPP1R15A NOP10 ZNF670 ZNF655 MIR3180-2 CASKIN2 FNBP4 SH2D5 SNORD114-24 PMVK ATAD2B GAPDH MCM8 SERHL2 ASCC1 ANKRD52 ST7-OT4
ZC3H6 SET GLT8D2 PICALM GSTT1 MIR4441 CBX3 LSM10 GFM2 OPTN DNAAF9 RNF139 MIR4462 GTF2H2C COPS7B HECA RITA1 CSPG4P1Y APOBEC3G DIDO1 TRIM46 SNORD49B LRRC58 ZNF235 CIB1
MTARC1 MGC72080 IFT70B VWCE H2AZ2 PROP1 KLRC2 PLA2G10 NUDT4B LNPEP SGPP1 SMARCD1 KAT2A EMC4 UQCC6 DTYMK APOH TIA1 DHX36 BZW2 TPRN MRPS26 PUS1 MIR423 RASSF9
MRPL34 TBC1D19 GOSR1 NOTCH2NLA CT45A5 ZNF764 PARP2 GXYLT2 ADNP WDR73 PHF12 HID1 RUSF1 VMAC TM9SF4 UBTF GFUS KAZALD1 ACBD6 NFX1 ZNF184 SNORA6 SP5 ERO1A MATCAP2
RPS16 CARHSP1 FKBP15 GUK1 SNORD58B SC5D TCF12 TSC22D4 AFAP1 ALG10B H2BC7 SAMD8 GOLGA6L1 AQP5 ENC1 NUMBL GATA3 BCL2A1 COG7 HNF1A MYPN SH3BGRL3 RPS20 PEMT LINC00862
SULT1C4 LOC100289561 PGK1 ITPR1 NCBP3 MORF4L2 LINC02909 TSSK6 FSTL3 PDCD1LG2 SIRAL1 MNMIP1 POGZ INSIG1 FDXACB1 ASH2L C16orf95 CAMKMT UBA6 SKP1 PHF5A SCNN1A MIR1915HG BCDIN3D ZNF335
SINHCAF TM4SF20 PTGR2 TBC1D13 NOCT ZMPSTE24 OPA3 ACO2 PMF1 SOCS3 CPEB2 LRIF1 CRIPTO TMEM38A SNF8 FAM24A OIP5-AS1 GEMIN8P4 MVD DNTTIP2 TCHP MIR4728 GBE1 SCARNA17 KCNK2
MBNL1 RUNX1 BCAM LOC100506178 MIR942 PRECSIT MALAT1 KCNF1 ABL1 DERA PSMF1 ARSG RNF216 SPINT1 ANKRD22 MIDN CEP57L1 MAB21L3 GINS3 ZPR1 MFSD1 PHAX DUS1L TRIM28 SNAR-A4
RSBN1 SRP9 SLC25A32 CENPE ACOX2 ROCK2 ZWILCH XRCC6 ZC2HC1B H4C14 CD9 FURIN COL16A1 MED20 OR3A3 ZNF432 ACACA LOC646762 RPL39 SF3A2 GPR83 SUN5 TBPL1 PON3 ARL2
ACD DYSF TNFRSF12A PLAUR GTF2H2B CHD3 COQ2 ACTR2 STK16 LOXL4 MIR4521 RRP9 MIR92B PANK3 C10orf95 CHIC2 TULP2 HMGCR MPDU1 MAMDC4 TRIM73 SNORD24 RRP15 POU2F1 SLC22A10

Gene list: FOSL2
FOS-like antigen 2. The Fos gene family consists of 4 members: FOS, FOSB, FOSL1, and FOSL2. These genes encode leucine zipper proteins that can dimerize with proteins of the JUN family, thereby forming the transcription factor complex AP-1. As such, the FOS proteins have been implicated as regulators of cell proliferation, differentiation, and transformation. [provided by RefSeq, Jul 2014] (NCBI Entrez Gene Database, 2355)
Link: http://www.ncbi.nlm.nih.gov/gene/2355
